Disease: brittle cornea syndrome 2
Species: Homo sapiens
Database: Rat Genome Database disease ontology annotations
Description: An Ehlers-Danlos syndrome that has material basis in homozygous mutation in the PRDM5 gene on chromosome 4q27.
Identifier: DOID:0080729
Synonyms: BCS2
Parent terms: is a autosomal recessive disease; is a scleral disease; is a Brittle Cornea Syndrome
Evidence codes: IAGP association of genotype and phenotype

Genes annotated directly (1):
- PRDM5 (PR/SET domain 5): IAGP from ClinVar; IAGP from OMIM; IAGP from ClinVar PMID:16199547; 4 more
